microRNA set: Ets1
Species: Mus musculus
Database: miEAA, TransmiR Transcription factors precursor

microRNAs (373):
mmu-mir-3620, mmu-mir-26b, mmu-mir-6376, mmu-mir-687, mmu-mir-3473g, mmu-mir-5125, mmu-mir-6345, mmu-mir-7115, mmu-mir-1839, mmu-mir-6769b, mmu-mir-6905, mmu-mir-8112, mmu-mir-8092, mmu-mir-697, mmu-mir-688, mmu-mir-6928, mmu-mir-7029, mmu-mir-6899, mmu-mir-7022, mmu-mir-16-1, mmu-mir-6347, mmu-mir-692-1, mmu-mir-7237, mmu-mir-107, mmu-mir-148b,
mmu-mir-6982, mmu-mir-7075, mmu-mir-6934, mmu-mir-7663, mmu-mir-1960, mmu-mir-7087, mmu-mir-320, mmu-mir-12188, mmu-mir-6930, mmu-mir-17, mmu-mir-7001, mmu-mir-6990, mmu-mir-423, mmu-mir-1967, mmu-mir-6958, mmu-mir-6898, mmu-mir-326, mmu-mir-3069, mmu-mir-12196, mmu-mir-101c, mmu-mir-7090, mmu-mir-664, mmu-mir-3569, mmu-mir-6541, mmu-mir-7676-2,
mmu-mir-6374, mmu-mir-7064, mmu-mir-3077, mmu-mir-33, mmu-mir-3473f, mmu-mir-762, mmu-mir-146b, mmu-mir-8095, mmu-mir-6980, mmu-mir-8103, mmu-mir-6902, mmu-mir-3064, mmu-mir-709, mmu-mir-19a, mmu-mir-7084, mmu-mir-7006, mmu-mir-106b, mmu-mir-7220, mmu-mir-6981, mmu-mir-148a, mmu-mir-7079, mmu-mir-200c, mmu-mir-6919, mmu-mir-3061, mmu-mir-6387,
mmu-mir-7007, mmu-mir-7031, mmu-mir-1936, mmu-mir-12191, mmu-mir-707, mmu-mir-8101, mmu-mir-7036a, mmu-let-7i, mmu-mir-22, mmu-mir-192, mmu-mir-7675, mmu-mir-6961, mmu-mir-7003, mmu-mir-718, mmu-mir-7672, mmu-mir-1968, mmu-mir-7213, mmu-mir-6352, mmu-mir-1938, mmu-mir-3112, mmu-mir-5107, mmu-mir-1951, mmu-mir-1927, mmu-mir-706, mmu-mir-6900,
mmu-mir-141, mmu-mir-7063, mmu-mir-6943, mmu-mir-7649, mmu-mir-6956, mmu-mir-6364, mmu-mir-713, mmu-mir-3103, mmu-mir-12201, mmu-mir-7008, mmu-mir-3473e, mmu-mir-8098, mmu-mir-7236, mmu-mir-25, mmu-mir-5615-1, mmu-mir-7024, mmu-mir-7660, mmu-mir-7082, mmu-mir-5123, mmu-mir-3100, mmu-mir-142a, mmu-mir-7040, mmu-mir-1966, mmu-mir-5103, mmu-mir-6927,
mmu-mir-1905, mmu-mir-8094, mmu-mir-1198, mmu-mir-7669, mmu-mir-12187, mmu-mir-6967-2, mmu-mir-7065, mmu-mir-9-2, mmu-mir-7219, mmu-mir-155, mmu-mir-6986, mmu-mir-7059, mmu-mir-8115, mmu-mir-7074, mmu-mir-3060, mmu-mir-5620, mmu-mir-7061, mmu-mir-6962, mmu-mir-6942, mmu-mir-6979, mmu-mir-128-1, mmu-mir-151, mmu-mir-3084-2, mmu-mir-132, mmu-mir-6931,
mmu-mir-7648, mmu-mir-3094, mmu-mir-6948, mmu-mir-328, mmu-mir-6916, mmu-mir-7069, mmu-mir-6537, mmu-mir-1843a, mmu-mir-6936, mmu-mir-7092, mmu-mir-6903, mmu-mir-6999, mmu-mir-6989, mmu-mir-6897, mmu-mir-6516, mmu-mir-92b, mmu-mir-6391, mmu-mir-6369, mmu-mir-5130, mmu-mir-7653, mmu-mir-5627, mmu-mir-7030, mmu-mir-3057, mmu-mir-7682, mmu-mir-1958,
mmu-mir-7646, mmu-mir-6994, mmu-mir-8120, mmu-mir-6970, mmu-mir-7028, mmu-mir-7037, mmu-mir-5114, mmu-mir-5104b, mmu-mir-6908, mmu-mir-7078, mmu-mir-6371, mmu-mir-6984, mmu-mir-7054, mmu-mir-7231, mmu-mir-5104, mmu-mir-7a-1, mmu-mir-8111, mmu-mir-5710, mmu-mir-7677, mmu-mir-2861, mmu-mir-12197, mmu-mir-760, mmu-mir-5621, mmu-mir-6236, mmu-mir-30c-1,
mmu-mir-93, mmu-mir-652, mmu-mir-12206, mmu-mir-7013, mmu-mir-7116, mmu-mir-19b-1, mmu-mir-497b, mmu-mir-3066, mmu-mir-7000, mmu-mir-6974, mmu-mir-698, mmu-mir-28a, mmu-mir-8105, mmu-mir-6244, mmu-mir-32, mmu-mir-6911, mmu-mir-7680, mmu-mir-9b-2, mmu-mir-6988, mmu-mir-6952, mmu-mir-1970c, mmu-mir-5113, mmu-mir-877, mmu-mir-7073, mmu-mir-212,
mmu-mir-324, mmu-mir-3084-1, mmu-mir-6926, mmu-mir-92a-1, mmu-mir-6912, mmu-mir-20a, mmu-mir-7651, mmu-mir-7671, mmu-mir-1946b, mmu-mir-7088, mmu-mir-3091, mmu-mir-6971, mmu-mir-3572, mmu-mir-7216, mmu-mir-7119, mmu-mir-7081, mmu-mir-497a, mmu-mir-1291, mmu-mir-7058, mmu-mir-7052, mmu-mir-103-1, mmu-mir-103-2, mmu-mir-1948, mmu-mir-6951, mmu-mir-719,
mmu-mir-7012, mmu-mir-7687, mmu-mir-30e, mmu-mir-6968, mmu-mir-6977, mmu-mir-6407, mmu-mir-8108, mmu-mir-3075, mmu-mir-7036b, mmu-mir-223, mmu-mir-3960, mmu-mir-7067, mmu-mir-8096, mmu-mir-693, mmu-mir-451a, mmu-mir-6953, mmu-mir-7655, mmu-mir-144, mmu-mir-15a, mmu-mir-7011, mmu-mir-5122, mmu-mir-1190, mmu-mir-681, mmu-mir-704, mmu-mir-7002,
mmu-mir-18a, mmu-mir-7654, mmu-mir-6924, mmu-mir-5135, mmu-mir-6987, mmu-mir-6973a, mmu-mir-1970b, mmu-mir-186, mmu-mir-6955, mmu-mir-5098, mmu-mir-1894, mmu-mir-7661, mmu-mir-8118, mmu-mir-7032, mmu-mir-12180, mmu-mir-3068, mmu-mir-6418, mmu-mir-6939, mmu-mir-671, mmu-mir-7650, mmu-mir-7027, mmu-mir-7021, mmu-mir-6998, mmu-mir-7086, mmu-mir-6907,
mmu-mir-8119, mmu-mir-7055, mmu-mir-5619, mmu-mir-3971, mmu-mir-5129, mmu-mir-1956, mmu-mir-6409, mmu-mir-7674, mmu-mir-101a, mmu-mir-1893, mmu-mir-491, mmu-mir-7026, mmu-mir-140, mmu-mir-1950, mmu-mir-1945, mmu-mir-7080, mmu-mir-3965, mmu-mir-7227, mmu-mir-6967-1, mmu-mir-6397, mmu-mir-195a, mmu-mir-7060, mmu-mir-207, mmu-mir-7023, mmu-mir-7667,
mmu-mir-7212, mmu-mir-12186, mmu-mir-6975, mmu-mir-3473d, mmu-mir-1964, mmu-mir-1929, mmu-mir-7091, mmu-mir-7046, mmu-mir-7658, mmu-mir-6904, mmu-mir-7683, mmu-mir-7015, mmu-mir-7020, mmu-mir-5132, mmu-mir-7670, mmu-mir-1900, mmu-mir-7049, mmu-mir-7042, mmu-mir-8116, mmu-mir-486a, mmu-mir-6359, mmu-mir-6966, mmu-mir-24-1, mmu-mir-7077, mmu-mir-1843b,
mmu-mir-3101, mmu-mir-6933, mmu-mir-5618, mmu-mir-7035, mmu-mir-343, mmu-mir-27b, mmu-mir-3109, mmu-mir-695, mmu-mir-466q, mmu-mir-6913, mmu-mir-7068, mmu-mir-8090, mmu-mir-1934, mmu-mir-6957, mmu-mir-3062, mmu-mir-7033, mmu-mir-1191b, mmu-mir-1930, mmu-mir-21a, mmu-mir-3058, mmu-mir-7656, mmu-mir-6946, mmu-mir-23b
